# IK-682

Organism: Homo sapiens
Source: DSigDB
Evidence: Therapeutic Target Database

Inhibitor (10):
MMP2, TNF, MMP14, ADAM17, MMP21, MMP3, MMP7, MMP8, MMP9, MMP13
